Organism: Mus musculus
Source: miEAA, GO Annotations indirect mature

microRNAs (39):
- mmu-miR-1187
- mmu-miR-1955-5p
- mmu-miR-297a-5p
- mmu-miR-466a-5p
- mmu-miR-466i-5p
- mmu-miR-96-5p
- mmu-miR-324-3p
- mmu-miR-29c-3p
- mmu-miR-466d-5p
- mmu-miR-466f-3p
- mmu-miR-466m-3p
- mmu-miR-709
- mmu-miR-362-3p
- mmu-miR-382-5p
- mmu-miR-377-3p
- mmu-miR-466e-5p
- mmu-miR-466k
- mmu-miR-466p-5p
- mmu-miR-29a-3p
- mmu-miR-758-3p
- mmu-miR-125a-3p
- mmu-miR-136-5p
- mmu-miR-362-5p
- mmu-miR-1896
- mmu-miR-329-3p
- mmu-miR-29b-3p
- mmu-miR-9-5p
- mmu-miR-34b-5p
- mmu-miR-149-5p
- mmu-miR-24-3p
- mmu-miR-1970
- mmu-miR-466l-5p
- mmu-miR-17-5p
- mmu-miR-466o-3p
- mmu-miR-1894-3p
- mmu-miR-298-5p
- mmu-miR-26a-5p
- mmu-miR-30e-5p
- mmu-miR-599

microRNA set: cholesterol biosynthetic process (GO:0006695)
